GO term: skin morphogenesis
Species: Rattus norvegicus
Database: Gene Ontology annotations
Description: The process in which the anatomical structures of the skin are generated and organized. The skin is the external membranous integument of an animal. In vertebrates the skin generally consists of two layers, an outer nonsensitive and nonvascular epidermis (cuticle or skarfskin) composed of cells which are constantly growing and multiplying in the deeper, and being thrown off in the superficial layers, as well as an inner, sensitive and vascular dermis (cutis, corium or true skin) composed mostly of connective tissue.
Identifier: GO:0043589
Parent terms: is a animal organ morphogenesis; part of skin development
Aspect: biological process
Evidence codes: IBA biological aspect of ancestor; IEA electronic annotation; IMP mutant phenotype; ISO sequence orthology; ISS sequence or structural similarity

Genes annotated directly (7):
- Cdsn (corneodesmosin): involved in, IEA; IBA; ISO
- Col1a1 (collagen type I alpha 1 chain): involved in, IEA; ISO
- Errfi1 (ERBB receptor feedback inhibitor 1): involved in, ISS; IEA; ISO
- Itga2 (integrin subunit alpha 2): involved in, IMP PMID:17118629
- Psen1 (presenilin 1): involved in, IEA; ISO
- Srf (serum response factor): acts upstream of or within, ISO
- Tp63 (tumor protein p63): acts upstream of or within, ISO

Genes annotated directly: involved in, ISO (6):
Ahdc1, Col1a2, Itga6, Itgb4, Psen2, Vps33b

Shown not to apply (1):
- Abca12 (ATP binding cassette subfamily A member 12): involved in, ISO
